# MP_ABSENT_ANUS

Organism: Mus musculus
Source: MSigDB 2026.2.Mm, Mammalian Phenotype Ontology

absence of the lower opening of the digestive tract

Members (5):
- T (brachyury, T-box transcription factor T)
- Dact1 (dishevelled-binding antagonist of beta-catenin 1)
- Pcsk5 (proprotein convertase subtilisin/kexin type 5)
- Sestd1 (SEC14 and spectrin domains 1)
- Wnt5a (WNT family member 5A)

Exact source: MP:0008999
